# positive regulation of endodeoxyribonuclease activity (GO:0032079)

Organism: Mus musculus
Source: miEAA, GO Annotations indirect mature

microRNAs (44):
- mmu-let-7b-5p
- mmu-miR-101a-3p
- mmu-miR-1187
- mmu-miR-1195
- mmu-miR-1198-5p
- mmu-miR-1199-5p
- mmu-miR-149-5p
- mmu-miR-150-5p
- mmu-miR-155-5p
- mmu-miR-182-5p
- mmu-miR-199a-3p
- mmu-miR-1b-5p
- mmu-miR-214-3p
- mmu-miR-297b-3p
- mmu-miR-29b-1-5p
- mmu-miR-3082-5p
- mmu-miR-3089-5p
- mmu-miR-329-3p
- mmu-miR-342-5p
- mmu-miR-362-3p
- mmu-miR-466a-3p
- mmu-miR-466a-5p
- mmu-miR-466b-3p
- mmu-miR-466c-3p
- mmu-miR-466d-3p
- mmu-miR-466d-5p
- mmu-miR-466e-3p
- mmu-miR-466e-5p
- mmu-miR-466i-3p
- mmu-miR-466i-5p
- mmu-miR-466k
- mmu-miR-466l-5p
- mmu-miR-466m-3p
- mmu-miR-466o-3p
- mmu-miR-466p-3p
- mmu-miR-466p-5p
- mmu-miR-467f
- mmu-miR-467g
- mmu-miR-511-3p
- mmu-miR-5135
- mmu-miR-669f-3p
- mmu-miR-709
- mmu-miR-759
- mmu-miR-876-5p
